GO term: protein catabolic process, modulating synaptic transmission
Species: Sus scrofa
Database: Gene Ontology annotations
Description: Any protein degradation process, occurring at a presynapse, that regulates synaptic transmission.
Identifier: GO:0099546
Parent terms: is a protein catabolic process at synapse
Regulates: regulates chemical synaptic transmission
Aspect: biological process
Evidence codes: IBA biological aspect of ancestor

Genes annotated directly (1):
- RNF216 (ring finger protein 216): involved in, IBA
